# Hrd1p ubiquitin ligase complex

Organism: Saccharomyces cerevisiae S288C
Source: Gene Ontology annotations
Aspect: cellular component
Evidence codes: IPI physical interaction

A multiprotein complex that recognizes and ubiquitinates proteins with misfolded luminal and membrane domains during ER-associated protein degradation (ERAD). In S. cerevisiae, this complex contains the ubiquitin ligase Hrd1p. In mammals, this complex contains the ubiquitin ligase HRD1 (Synoviolin) or AMFR (gp78).

Genes annotated directly (6):
- USA1 (Usa1p): part of, IPI PMID:16873066
- HRD1 (E3 ubiquitin-protein ligase HRD1): part of, IPI PMID:16873066
- DER1 (derlin): part of, IPI PMID:16873066
- UBX2 (Ubx2p): part of, IPI PMID:16873066
- YOS9 (Yos9p): part of, IPI PMID:16873066
- HRD3 (ubiquitin ligase complex subunit HRD3): part of, IPI PMID:16873066

Further genes annotated to more specific terms (5):
- UBC7 (E2 ubiquitin-conjugating protein UBC7)
- UFD1 (polyubiquitin-binding protein UFD1)
- NPL4 (nuclear protein localization protein 4)
- CDC48 (AAA family ATPase CDC48)
- CUE1 (Cue1p)

Identifier: GO:0000836
Parent terms: is a ER ubiquitin ligase complex
Child terms with annotated genes: Hrd1p ubiquitin ligase ERAD-M complex (2); Hrd1p ubiquitin ligase ERAD-L complex (10)
